# purine-pyrimidine metabolic disorder

Organism: Rattus norvegicus
Source: Rat Genome Database disease ontology annotations
Evidence codes: ISO sequence orthology

An inherited metabolic disorder involving dysfunction of purine and pyrimidine metabolism.

Genes annotated directly (5):
- Pnp (purine nucleoside phosphorylase): ISO PMID:3029074
- Umps (uridine monophosphate synthetase): ISO PMID:9042911
- Dpys (dihydropyrimidinase): ISO PMID:9718352
- Atic (5-aminoimidazole-4-carboxamide ribonucleotide formyltransferase/IMP cyclohydrolase): susceptibility, ISO PMID:15114530
- Dpyd (dihydropyrimidine dehydrogenase): ISO from CTD PMID:15571261

Further genes annotated to more specific terms (43):
Aldh6a1 A1cf Il33 Abcg2 Rag1 Slc17a3 Slc34a3 Trpa1 Aldh16a1 Hprt1 Adsl Nbn Acvrl1 Mmp2 Cd14 Alpk1 Ass1 Nudt15 Ampd1 Pomc Slc2a9 Srd5a2 Tpmt Pkd1 Umod
Hp Jak3 Mmp3 Tgfb1 Mmp9 Ada Ampd3 Tsc2 Fshr Aprt Xdh Prps1 Il1b Il1rn Upb1 Mocos Adrb3 Xrcc1

Identifier: DOID:653
Synonyms: inborn errors of purine-pyrimidine metabolism; purine-pyrimidine metabolism, inborn errors
Parent terms: is a inherited metabolic disorder
Child terms with annotated genes: adenylosuccinase lyase deficiency (1); orotic aciduria (2); xanthinuria (5); adenine phosphoribosyltransferase deficiency (1); poor metabolism of thiopurines (2); phosphoribosylpyrophosphate synthetase superactivity (1); gout (24); dihydropyrimidine dehydrogenase deficiency (3); Lesch-Nyhan syndrome (2); adenosine deaminase deficiency (5); purine nucleoside phosphorylase deficiency (1); Beta-Ureidopropionase Deficiency (1); Methylmalonate Semialdehyde Dehydrogenase Deficiency (1); Adenosine Monophosphate Deaminase Deficiency (2); Orotic Aciduria II (1)
